intracellular anatomical structure
Candida albicans SC5314, Gene Ontology annotations

A component of a cell contained within (but not including) the plasma membrane. In eukaryotes it includes the nucleus and cytoplasm.

Identifier: GO:0005622
Synonyms: internal to cell; intracellular; protoplasm
Parent terms: is a cellular anatomical structure
Child terms with annotated genes: exosome (RNase complex) (12); cytoplasm (2451); inclusion body (16); proteasome core complex, beta-subunit complex (5); proteasome accessory complex (19); mismatch repair complex (5); methyltransferase complex (14); intracellular organelle (2915)
Aspect: cellular component
Further genes annotated only to more specific terms: 3533
Evidence codes: IDA direct assay

Genes annotated directly (7):
- SAP6 (aspartyl protease SAP6): located in, IDA PMID:12427964
- ENO1 (phosphopyruvate hydratase): located in, IDA PMID:8106783
- APE2 (metallo-aminopeptidase): located in, IDA PMID:18637841
- CAALFM_C504940WA (uncharacterized protein): located in, IDA PMID:8489504
- SAP5 (Sap5p): located in, IDA PMID:12427964
- HGC1 (cyclin): located in, IDA PMID:17172437
- SAP4 (Sap4p): located in, IDA PMID:12427964
